MP_SMALL_LUNG
Mus musculus, MSigDB 2026.2.Mm, Mammalian Phenotype Ontology

reduced size of the lung compared to controls

Exact source: MP:0003641

Members (116):
- Fbln1 (fibulin 1)
- Hectd3 (HECT domain E3 ubiquitin protein ligase 3)
- Wbp11 (WW domain binding protein 11)
- Nkx2-1 (NK2 homeobox 1)
- Cilk1 (ciliogenesis associated kinase 1)
- Atg101 (autophagy related 101)
- Pcnt (pericentrin (kendrin))
- Rdh10 (retinol dehydrogenase 10 (all-trans))
- Shh (sonic hedgehog signaling molecule)
- Kcnq1ot1 (KCNQ1 overlapping transcript 1)
- Wt1 (WT1 transcription factor)
- Hnrnpa3 (heterogeneous nuclear ribonucleoprotein A3)
- Cplane2 (ciliogenesis and planar polarity effector 2)
- Dedd (death effector domain-containing)
- Lama5 (laminin, alpha 5)
- Pbrm1 (polybromo 1)
- Tcf21 (transcription factor 21)
- Mapk6 (mitogen-activated protein kinase 6)
- Wnt2 (WNT family member 2)
- Irx1 (Iroquois homeobox 1)
- Myog (myogenin)
- Ccn2 (cellular communication network factor 2)
- Emb (embigin)
- Wnt5a (WNT family member 5A)
- Fuz (fuzzy planar cell polarity protein)
- Thoc2 (THO complex 2)
- Lhcgr (luteinizing hormone/choriogonadotropin receptor)
- Sufu (SUFU negative regulator of hedgehog signaling)
- Ptges3 (prostaglandin E synthase 3)
- Lamc1 (laminin, gamma 1)
- Tlr2 (toll-like receptor 2)
- Cdk13 (cyclin dependent kinase 13)
- Dlg1 (discs large MAGUK scaffold protein 1)
- Dchs1 (dachsous cadherin related 1)
- Trps1 (transcriptional repressor GATA binding 1)
- Snx5 (sorting nexin 5)
- Prrx1 (paired related homeobox 1)
- Celsr1 (cadherin, EGF LAG seven-pass G-type receptor 1)
- Zmynd11 (zinc finger, MYND domain containing 11)
- Atr (ataxia telangiectasia and Rad3 related)
- Fat4 (FAT atypical cadherin 4)
- Gli2 (GLI-Kruppel family member GLI2)
- Mks1 (MKS transition zone complex subunit 1)
- Fgf10 (fibroblast growth factor 10)
- Col2a1 (collagen, type II, alpha 1)
- Atmin (ATM interactor)
- Vangl2 (VANGL planar cell polarity 2)
- Mgp (matrix Gla protein)
- Hes1 (hes family bHLH transcription factor 1)
- Esr1 (estrogen receptor 1 (alpha))
- Hbegf (heparin-binding EGF-like growth factor)
- Stk40 (serine/threonine kinase 40)
- Rspo2 (R-spondin 2)
- Bag6 (BCL2-associated athanogene 6)
- Sox11 (SRY (sex determining region Y)-box 11)
- Btbd18 (BTB domain containing 18)
- Raf1 (Raf1 proto-oncogene, serine/threonine kinase)
- Fendrr (Foxf1 adjacent non-coding developmental regulatory RNA)
- Ift88 (intraflagellar transport 88)
- Cby1 (chibby family member 1, beta catenin antagonist)
- Ccdc124 (coiled-coil domain containing 124)
- Nubp1 (nucleotide binding protein 1)
- Pbx1 (pre B cell leukemia homeobox 1)
- Cplane1 (ciliogenesis and planar polarity effector 1)
- Kdm1a (lysine (K)-specific demethylase 1A)
- Tbc1d32 (TBC1 domain family, member 32)
- Wdr35 (WD repeat domain 35)
- Dhcr7 (7-dehydrocholesterol reductase)
- Foxf1 (forkhead box F1)
- Mycn (Mycn proto-oncogene, bHLH transcription factor)
- Pdgfra (platelet derived growth factor receptor, alpha polypeptide)
- Bmal1 (basic helix-loop-helix ARNT like 1)
- Acan (aggrecan)
- Fubp1 (far upstream element (FUSE) binding protein 1)
- Creb1 (cAMP responsive element binding protein 1)
- Fgf18 (fibroblast growth factor 18)
- Atp23 (ATP23 metallopeptidase and ATP synthase assembly factor homolog)
- Lrp4 (low density lipoprotein receptor-related protein 4)
- Dynll1 (dynein light chain LC8-type 1)
- Wnt7b (WNT family member 7B)
- Zfpm2 (zinc finger protein, multitype 2)
- Fxr1 (FMR1 autosomal homolog 1)
- Crebbp (CREB binding protein)
- Dagla (diacylglycerol lipase, alpha)
- Zfp521 (zinc finger protein 521)
- Pthlh (parathyroid hormone-like peptide)
- Errfi1 (ERBB receptor feedback inhibitor 1)
- Hyal1 (hyaluronoglucosaminidase 1)
- Fen1 (flap structure specific endonuclease 1)
- Greb1l (growth regulation by estrogen in breast cancer-like)
- Pth1r (parathyroid hormone 1 receptor)
- Nfib (nuclear factor I/B)
- Speg (SPEG complex locus)
- Lox (lysyl oxidase)
- Adam17 (a disintegrin and metallopeptidase domain 17)
- Mmp14 (matrix metallopeptidase 14 (membrane-inserted))
- Por (cytochrome p450 oxidoreductase)
- Rnf213 (ring finger protein 213)
- Sec24b (SEC24 homolog B, COPII coat complex component)
- Adra2b (adrenergic receptor, alpha 2b)
- Hhip (Hedgehog-interacting protein)
- Scrib (scribbled planar cell polarity)
- Fgf9 (fibroblast growth factor 9)
- Pkd1 (polycystin 1, transient receptor potential channel interacting)
- Adamts18 (ADAM metallopeptidase with thrombospondin type 1 motif 18)
- Tmem132a (transmembrane protein 132A)
- Fgfr2 (fibroblast growth factor receptor 2)
- Prdm16 (PR domain containing 16)
- Gli3 (GLI-Kruppel family member GLI3)
- Cyld (CYLD lysine 63 deubiquitinase)
- Adgra2 (adhesion G protein-coupled receptor A2)
- Tgfb3 (transforming growth factor, beta 3)
- Syne1 (spectrin repeat containing, nuclear envelope 1)
- Pcsk5 (proprotein convertase subtilisin/kexin type 5)
- Hpcal4 (hippocalcin-like 4)
- Kif7 (kinesin family member 7)
